pulmonary fibrosis and/or bone marrow failure syndrome, telomere-related, 8
Homo sapiens, GenCC gene-disease validity submissions

Identifier: MONDO:0957263

Genes (1):
- POT1 (protection of telomeres 1): limited (autosomal dominant, Ambry Genetics); strong (autosomal dominant, Labcorp Genetics (formerly Invitae)) PMID:37215005 PMID:37466057
